# GO0060045 positive regulation of cardiac muscle cell proliferation

Organism: Homo sapiens
Source: miEAA, miRWalk GO mature

microRNAs (59):
hsa-let-7b-5p, hsa-let-7c-5p, hsa-miR-1-3p, hsa-miR-103a-3p, hsa-miR-10a-5p, hsa-miR-10b-5p, hsa-miR-124-3p, hsa-miR-125b-5p, hsa-miR-128-3p, hsa-miR-129-5p, hsa-miR-133b, hsa-miR-140-5p, hsa-miR-144-3p, hsa-miR-146a-5p, hsa-miR-148b-3p, hsa-miR-155-5p, hsa-miR-16-5p, hsa-miR-181a-5p, hsa-miR-181b-5p, hsa-miR-181c-5p, hsa-miR-181d-5p, hsa-miR-183-5p, hsa-miR-186-5p, hsa-miR-18a-5p, hsa-miR-192-5p,
hsa-miR-193b-3p, hsa-miR-19a-3p, hsa-miR-19b-1-5p, hsa-miR-200a-3p, hsa-miR-200b-3p, hsa-miR-20a-5p, hsa-miR-21-5p, hsa-miR-215-5p, hsa-miR-223-3p, hsa-miR-23b-3p, hsa-miR-24-3p, hsa-miR-26b-5p, hsa-miR-27b-3p, hsa-miR-296-3p, hsa-miR-302d-3p, hsa-miR-30a-5p, hsa-miR-31-5p, hsa-miR-32-5p, hsa-miR-326, hsa-miR-335-5p, hsa-miR-34a-5p, hsa-miR-34b-3p, hsa-miR-34c-5p, hsa-miR-372-3p, hsa-miR-375-3p,
hsa-miR-424-5p, hsa-miR-449a, hsa-miR-503-5p, hsa-miR-590-3p, hsa-miR-663a, hsa-miR-744-5p, hsa-miR-92a-3p, hsa-miR-92b-3p, hsa-miR-98-5p
